# positive regulation of cytoplasmic translation

Organism: Drosophila melanogaster
Source: Gene Ontology annotations
Aspect: biological process
Evidence codes: IBA biological aspect of ancestor; IMP mutant phenotype

Any process that activates or increases the frequency, rate or extent of cytoplasmic translation.

Genes annotated directly (5):
- larp (La related protein): involved in, IMP PMID:27053724; IMP PMID:30772175
- lark (lark): involved in, IMP PMID:25211129
- spoon (spoonbill): involved in, IMP PMID:27053724; IMP PMID:30772175
- pths (porthos): acts upstream of, IMP PMID:35319107
- CNBP (CCHC-type zinc finger nucleic acid binding protein): involved in, IBA

Identifier: GO:2000767
Parent terms: is a positive regulation of translation; is a regulation of cytoplasmic translation
Regulates: positively regulates cytoplasmic translation
